# RNA nuclease activity

Organism: Pseudomonas aeruginosa PAO1
Source: Gene Ontology annotations
Aspect: molecular function
Evidence codes: IBA biological aspect of ancestor; IEA electronic annotation

Catalysis of the cleavage of phosphodiester bonds in chains of RNA.

Genes annotated directly (2):
- cafA (cytoplasmic axial filament protein): enables, IEA; IBA
- rne (ribonuclease E): enables, IEA; IBA

Genes annotated directly: enables, IEA (4):
- PA3866 (pyocin protein)
- PA3951 (hypothetical protein)
- rnr (exoribonuclease R)
- rnt (ribonuclease T)

Further genes annotated to more specific terms (17):
- orn (oligoribonuclease)
- PA1575 (hypothetical protein)
- PA2138 (multifunctional non-homologous end joining protein LigD)
- PA3200 (hypothetical protein)
- PA3614 (hypothetical protein)
- PA3727 (hypothetical protein)
- PA3982 (metalloprotease)
- PA5048 (nuclease)
- PA5335 (hypothetical protein)
- pnp (polynucleotide phosphorylase)
- rnc (ribonuclease III)
- rnd (ribonuclease D)
- rnhA (ribonuclease HI)
- rnhB (ribonuclease HII)
- rnpA (ribonuclease P)
- rph (ribonuclease PH)
- sbcB (exonuclease I)

Identifier: GO:0004540
Synonyms: ribonuclease activity
Parent terms: is a nuclease activity; is a catalytic activity, acting on RNA
Child terms with annotated genes: RNA endonuclease activity (10); RNA exonuclease activity (10); tRNA-specific ribonuclease activity (1); double-stranded RNA-specific ribonuclease activity (1)
